persistent Mullerian duct syndrome
Xenopus tropicalis, Alliance of Genome Resources disease annotations

A pseudohermaphroditism that is characterized by the persistence of Mullerian duct derivatives (i.e. uterus, cervix, fallopian tubes and upper two thirds of vagina) in a phenotypically and karyotypically male.

Identifier: DOID:0050791
Synonyms: AMHR2-related condition; FEMALE GENITAL DUCTS IN OTHERWISE NORMAL MALE; hernia uteri inguinale; Persistent M?llerian Duct Syndrome; persistent Muellerian duct syndrome; persistent mullerian duct syndrome, types 1 and 2
Parent terms: is a reproductive system disease; is a syndrome; is a pseudohermaphroditism; is a 46, XY Disorders of Sex Development
Evidence codes: IEA electronic annotation

Associated genes (2):
- amh (anti-Mullerian hormone): implicated via orthology, IEA based on AMH (Hsa)
- amhr2 (anti-Mullerian hormone receptor type II): implicated via orthology, IEA based on AMHR2 (Hsa), Amhr2 (Mmu)
